Organism: Gallus gallus
Source: Gene Ontology annotations
Aspect: biological process
Evidence codes: IEA electronic annotation; ISS sequence or structural similarity

Genes annotated directly (1):
- TLDC1 (TBC/LysM-associated domain containing 1): involved in, IEA; ISS

Genes annotated directly: involved in, IEA (4):
- RRAGC (Ras related GTP binding C)
- MTOR (mechanistic target of rapamycin)
- GPRC6A (G protein-coupled receptor class C group 6 member A)
- RRAGD (Ras-related GTP binding D)

Further genes annotated to more specific terms (29):
- ATP6V0C (ATPase H+ transporting V0 subunit c)
- ATP6V0D1 (ATPase H+ transporting V0 subunit d1)
- ATP6V1A (ATPase H+ transporting V1 subunit A)
- ATP6V1D (ATPase H+ transporting V1 subunit D)
- BMT2 (base methyltransferase of 25S rRNA 2 homolog)
- CAPN2 (calpain 2)
- CPEB3 (cytoplasmic polyadenylation element binding protein 3)
- CUL3 (cullin 3)
- EP300 (E1A binding protein p300)
- GATSL2 (GATS protein like 2)
- GATSL3 (GATS protein like 3)
- GLRA1 (glycine receptor alpha 1)
- GRIN1 (glutamate ionotropic receptor NMDA type subunit 1)
- IPO5 (importin 5)
- KLHL22 (kelch like family member 22)
- LAMTOR1 (late endosomal/lysosomal adaptor, MAPK and MTOR activator 1)
- LAMTOR3 (late endosomal/lysosomal adaptor, MAPK and MTOR activator 3)
- LARS (leucyl-tRNA synthetase)
- MIR455 (microRNA 455)
- NEURL1 (neuralized E3 ubiquitin protein ligase 1)
- RBX1 (ring-box 1)
- RPTOR (regulatory associated protein of MTOR complex 1)
- RRAGA (Ras related GTP binding A)
- SESN1 (sestrin 1)
- SESN2 (sestrin 2)
- SESN3 (sestrin 3)
- SESN4 (sestrin 4)
- STAMBPL1 (STAM binding protein like 1)
- UBR1 (ubiquitin protein ligase E3 component n-recognin 1)

GO term: response to amino acid
Any process that results in a change in state or activity of a cell or an organism (in terms of movement, secretion, enzyme production, gene expression, etc.) as a result of an amino acid stimulus. An amino acid is a carboxylic acids containing one or more amino groups.
Identifier: GO:0043200
Synonyms: response to amino acid stimulus
Parent terms: is a response to acid chemical
Child terms with annotated genes: response to L-leucine (12); cellular response to amino acid stimulus (31); response to L-arginine (2); response to methionine (2); response to glycine (1)
